increased flocculation
Schizosaccharomyces pombe, PomBase single-locus phenotype annotations

A cell population phenotype that reflects increased occurrence of flocculation. Flocculation is the non-sexual aggregation of single cells.

Identifier: FYPO:0000155
Synonyms: flocculating cells
Parent terms: is a cell population phenotype; is a abnormal biological process
Child terms with annotated genes: coflocculating cells (1); increased galactose-specific flocculation (14); increased flocculation in stationary phase (7); increased flocculation during vegetative growth (2)

Genes whose perturbation gives this phenotype (30):
- srb10 (mediator complex cyclin-dependent protein kinase subunit Srb10): srb10delta (deletion, Particle size and count assay) PMID:9559556; srb10delta (deletion, cell growth assay) PMID:9450029
- pfl9 (DIPSY family glycoprotein): pfl9+ (wild_type, Overexpression, cell growth assay) PMID:23236291
- gsf1 (protein gsf1): gsf1- (unknown, Not assayed or wild type, cell growth assay) PMID:22180499
- anp1 (mannan polymerase I complex subunit Anp1): anp1delta (deletion, cell growth assay) PMID:32650974
- cbf11 (DNA-binding transcription factor, CBF1/Su(H)/LAG-1 family Cbf11): cbf11delta (deletion, cell growth assay) PMID:19101542
- mnn9 (mannan polymerase complex subunit Mnn9): mnn9delta (deletion, cell growth assay) PMID:32650974
- pfl2 (protein Pfl2): pfl2+ (wild_type, Overexpression, cell growth assay) PMID:23236291
- kin1 (MARK/PAR-1 kinase Kin1): kin1delta (deletion, microscopy) PMID:14596912
- par1 (serine/threonine protein phosphatase PP2A regulatory subunit B-56 Par1): par1delta (deletion, cell growth assay) PMID:11380623
- pfl3 (DIPSY family glycoprotein): pfl3+ (wild_type, Overexpression, cell growth assay) PMID:23236291
- med13 (mediator complex subunit Med13): med13delta (deletion, cell growth assay) PMID:12738880
- pfl4 (flocculin Pfl4): pfl4+ (wild_type, Overexpression, cell growth assay) PMID:23236291
- pfl7 (DIPSY family glycoprotein Pfl7): pfl7+ (wild_type, Overexpression, cell growth assay) PMID:23236291
- pfl6 (glycoprotein): pfl6+ (wild_type, Overexpression, cell growth assay) PMID:23236291
- lkh1 (dual-specificity): lkh1-K391R (amino_acid_mutation, Not assayed or wild type, Other) PMID:20200159; lkh1-deltaLA (partial_amino_acid_deletion, Not assayed or wild type, Other) PMID:20200159; lkh1delta (deletion, cell growth assay) PMID:22098069; 4 more
- gas2 (1,3-beta-glucanosyltransferase Gas2): gas2+ (wild_type, Overexpression, cell growth assay) PMID:23236291
- tup11 (transcriptional corepressor Tup11): tup11+ (wild_type, Overexpression, Other) PMID:20200159
- tup12 (transcriptional corepressor Tup12): tup12+ (wild_type, Overexpression, Other) PMID:20200159; tup12delta (deletion, cell growth assay) PMID:22098069; tup12delta (deletion, Other) PMID:20200159
- cbf12 (DNA-binding transcription factor, CBF1/Su(H)/LAG-1 family Cbf12): cbf12+ (wild_type, Overexpression, cell growth assay) PMID:19101542; cbf12+ (wild_type, Overexpression, cell growth assay) PMID:23236291
- gms1 (Golgi UDP-galactose transmembrane transporter Gms1): gms1delta (deletion, microscopy) PMID:11447596
- gsf2 (protein Gsf2): gsf2+ (wild_type, Overexpression, cell growth assay) PMID:22180499; gsf2+ (wild_type, Overexpression, cell growth assay) PMID:23236291
- srb8 (mediator complex subunit Med12): srb8delta (deletion, cell growth assay) PMID:12738880
- mbx2 (MADS-box transcription factor): mbx2delta (deletion, Other) PMID:15509866
- agn2 (glucan endo-1,3-alpha-glucosidase Agn2): agn2+ (wild_type, Overexpression, cell growth assay) PMID:23236291
- rst2 (DNA-binding transcription factor, glucose starvation sensing, Rst2): rst2-M3 (amino_acid_mutation, Not assayed or wild type, Other) PMID:11739717
- pfl5 (glycoprotein): pfl5+ (wild_type, Overexpression, cell growth assay) PMID:23236291
- zfs1 (zinc finger protein): zfs1delta (deletion, Other) PMID:22907753
- pfl8 (glycoprotein): fta5+ (wild_type, Overexpression, cell growth assay) PMID:23236291
- psu1 (beta-glucosidase Psu1): psu1+ (wild_type, Overexpression, cell growth assay) PMID:23236291
- SPOM_SPAC4H3.03C (glucan 1,4-alpha-glucosidase): SPAC4H3.03c+ (wild_type, Overexpression, cell growth assay) PMID:23236291

Further genes annotated to more specific terms (19):
adn2, adn3, fio1, fip1, frp2, mpa1, mtf2, plr1, ppr10, ppr3, ppr4, ppr6, scr1, sds23, shu1, sid2, sre2, str1, yox1
